Organism: Rattus norvegicus
Source: Gene Ontology annotations
Aspect: biological process
Evidence codes: IEA electronic annotation; ISO sequence orthology; ISS sequence or structural similarity

Genes annotated directly (8):
- Cebpb (CCAAT/enhancer binding protein beta): involved in, IEA; ISO
- Ffar4 (free fatty acid receptor 4): involved in, ISS; IEA; ISO
- Ythdc1 (YTH N6-methyladenosine RNA binding protein C1): involved in, ISS; ISO
- Bcat2 (branched chain amino acid transaminase 2): acts upstream of negative effect, ISS; ISO
- Metrnl: involved in, ISS; IEA; ISO
- Slc39a13 (solute carrier family 39 member 13): involved in, ISS; ISO
- Ucp1 (uncoupling protein 1): acts upstream of or within, ISO | involved in, ISO
- Pparg (peroxisome proliferator-activated receptor gamma): acts upstream of or within, ISO | involved in, ISS; ISO

Genes annotated directly: acts upstream of or within, ISO (27):
- Adipoq (adiponectin, C1Q and collagen domain containing)
- Adrb1 (adrenoceptor beta 1)
- Adrb2 (adrenoceptor beta 2)
- Adrb3 (adrenoceptor beta 3)
- Aldh6a1 (aldehyde dehydrogenase 6 family, member A1)
- Arl4a (ARF like GTPase 4A)
- Bnip3 (BCL2 interacting protein 3)
- Dhrs7b (dehydrogenase/reductase 7B)
- Dio2 (iodothyronine deiodinase 2)
- Ebf2 (EBF transcription factor 2)
- Ero1a (endoplasmic reticulum oxidoreductase 1 alpha)
- Fabp3 (fatty acid binding protein 3)
- Fabp4 (fatty acid binding protein 4)
- Itga6 (integrin subunit alpha 6)
- Lama4 (laminin subunit alpha 4)
- Lamb3 (laminin subunit beta 3)
- Mb (myoglobin)
- Mrap (melanocortin 2 receptor accessory protein)
- Nudt7 (nudix hydrolase 7)
- Pex11a (peroxisomal biogenesis factor 11 alpha)
- Plac8 (placenta associated 8)
- Rarres2 (retinoic acid receptor responder 2)
- Rgs2 (regulator of G-protein signaling 2)
- Scd (stearoyl-CoA desaturase)
- Selenbp1 (selenium binding protein 1)
- Sh2b2 (SH2B adaptor protein 2)
- Slc2a4 (solute carrier family 2 member 4)

Genes annotated directly: involved in, ISO (5):
Ehmt1 Prdm16 Ptgs2 Zfp423 Zfp516

GO term: brown fat cell differentiation
The process in which a relatively unspecialized cell acquires specialized features of a brown adipocyte, an animal connective tissue cell involved in adaptive thermogenesis. Brown adipocytes contain multiple small droplets of triglycerides and a high number of mitochondria.
Identifier: GO:0050873
Synonyms: brown adipocyte cell differentiation; brown adipocyte differentiation
Parent terms: is a fat cell differentiation
